# Talipes calcaneovalgus

Organism: Homo sapiens
Source: Human Phenotype Ontology gene annotations

Talipes calcaneovalgus is a flexible foot deformity (as opposed to a rigid congenital vertical talus foot deformity) that can either present as a positional or structural foot deformity depending on severity and/or causality. The axis of calcaneovalgus deformity is in the tibiotalar joint, where the foot is positioned in extreme hyperextension. On inspection, the foot has an "up and out" appearance, with the dorsal forefoot practically touching the anterior aspect of the ankle and lower leg.

Genes with this phenotype in their diseases (17):
- FBLN5 (fibulin 5): Autosomal dominant cutis laxa (ORPHA:90348, very rare)
- ERMARD (ER membrane associated RNA degradation): 6q terminal deletion syndrome (ORPHA:75857, occasional)
- LMX1B (LIM homeobox transcription factor 1 beta): Nail-patella syndrome (ORPHA:2614, occasional)
- KDM2B (lysine demethylase 2B): neurodevelopmental disorder with congenital cardiac defects and variable renal and ocular abnormalities (OMIM:621474, 3/3)
- CHRNG (cholinergic receptor nicotinic gamma subunit): autosomal recessive multiple pterygium syndrome (OMIM:265000)
- DST (dystonin): congenital myopathy 29 (OMIM:621510, 1/6)
- NEFL (neurofilament light chain): Autosomal dominant Charcot-Marie-Tooth disease type 2E (ORPHA:99939, frequent)
- SPECC1L (sperm antigen with calponin homology and coiled-coil domains 1 like): Tessier number 4 facial cleft (OMIM:600251, 1/1)
- ATRX (ATRX chromatin remodeler): intellectual disability-hypotonic facies syndrome, X-linked, 1 (OMIM:309580)
- PMP22 (peripheral myelin protein 22): Charcot-Marie-Tooth disease type 1E (OMIM:118300)
- ALDH18A1 (aldehyde dehydrogenase 18 family member A1): Autosomal dominant cutis laxa (ORPHA:90348, very rare)
- DHCR7 (7-dehydrocholesterol reductase): Smith-Lemli-Opitz syndrome (OMIM:270400); Smith-Lemli-Opitz syndrome (ORPHA:818, occasional)
- KCNK3 (potassium two pore domain channel subfamily K member 3): developmental delay with sleep apnea (OMIM:621402, 1/5)
- PLA2G6 (phospholipase A2 group VI): neurodegeneration with brain iron accumulation 2B (OMIM:610217)
- VPS33B (VPS33B late endosome and lysosome associated): arthrogryposis, renal dysfunction, and cholestasis 1 (OMIM:208085)
- VIPAS39 (VPS33B interacting protein, apical-basolateral polarity regulator, spe-39 homolog): arthrogryposis, renal dysfunction, and cholestasis 2 (OMIM:613404)
- ELN (elastin): Autosomal dominant cutis laxa (ORPHA:90348, very rare)

Identifier: HP:0001884
Synonyms: Pes calcaneovarus
Parent terms: is a Talipes
